Phytophthora cryptogea: curated Gene Ontology annotations
Source: UniProt-GOA
Evidence codes: IDA direct assay

symbiont-mediated killing of host cell (biological process, GO:0001907)
- P15570 (Beta-elicitin cryptogein): involved in, IDA PMID:2776750
